cellular response to misfolded protein
Rattus norvegicus, Gene Ontology annotations

Any process that results in a change in state or activity of a cell (in terms of movement, secretion, enzyme production, gene expression, etc.) as a result of a misfolded protein stimulus.

Identifier: GO:0071218
Parent terms: is a cellular response to topologically incorrect protein; is a response to misfolded protein
Child terms with annotated genes: cytoplasm protein quality control by the ubiquitin-proteasome system (3); nuclear protein quality control by the ubiquitin-proteasome system (4)
Aspect: biological process
Evidence codes: IBA biological aspect of ancestor; IDA direct assay; IEA electronic annotation; ISO sequence orthology; ISS sequence or structural similarity

Genes annotated directly (12):
- Hdac6 (histone deacetylase 6): acts upstream of or within, ISO
- Dnajc18 (DnaJ heat shock protein family (Hsp40) member C18): involved in, IBA
- Vcp (valosin-containing protein): involved in, IEA; ISO
- Atxn3 (ataxin 3): involved in, ISS; ISO
- Cav1 (caveolin 1): involved in, ISO
- Derl1 (derlin 1): involved in, ISO
- Sdf2l1 (stromal cell-derived factor 2-like 1): acts upstream of or within, IDA PMID:23444373
- Stub1 (STIP1 homology and U-box containing protein 1): involved in, IEA; ISO
- Ufd1 (ubiquitin recognition factor in ER associated degradation 1): involved in, ISO
- Ube2w (ubiquitin-conjugating enzyme E2W): involved in, ISS; ISO
- Dnajb12 (DnaJ heat shock protein family (Hsp40) member B12): involved in, IBA; IEA; ISO
- Dnajb14 (DnaJ heat shock protein family (Hsp40) member B14): involved in, IBA

Further genes annotated to more specific terms (6):
Ubr4, Klhl15, Rnf126, Cul3, Ubr5, Akirin2
